# FtsZ-dependent cytokinesis

Organism: Escherichia coli K-12
Source: Gene Ontology annotations
Aspect: biological process
Evidence codes: EXP inferred from experiment; IBA biological aspect of ancestor; IDA direct assay; IEA electronic annotation; IGI genetic interaction; IMP mutant phenotype; NAS non-traceable author statement

A cytokinesis process that involves a set of conserved proteins including FtsZ, and results in the formation of two similarly sized and shaped cells.

Genes annotated directly (35):
- dapE (succinyl-diaminopimelate desuccinylase): acts upstream of or within, EXP PMID:28470834
- ftsZ (cell division protein FtsZ): involved in, NAS PMID:28419603; IEA
- amiC (N-acetylmuramoyl-L-alanine amidase C): acts upstream of or within, IDA PMID:12787347 | involved in, IBA
- yghB (DedA family protein YghB): acts upstream of or within, IGI with yqjA PMID:18456815 | involved in, IBA
- ytfB (cell division protein YtfB): acts upstream of or within, IDA PMID:29686141
- ftsL (cell division protein FtsL): acts upstream of or within, IMP PMID:1332942 | involved in, NAS PMID:17693520; NAS PMID:22888013; NAS PMID:28419603; IBA; 1 more
- ftsE (cell division protein FtsE): involved in, NAS PMID:28419603
- drpB (cell division protein DrpB): acts upstream of or within, IGI with ftsE, ftsX PMID:32900831
- zapA (cell division protein ZapA): involved in, IMP PMID:19842714; IMP PMID:20969647; IBA
- amiB (N-acetylmuramoyl-L-alanine amidase B): acts upstream of or within, IDA PMID:21764913 | involved in, IBA
- yohD (DedA family protein YohD): acts upstream of or within, IGI with yghB, yqjA PMID:18456815
- rlpA (rare lipoprotein RlpA): acts upstream of or within, IGI with EcoCyc:G6464 PMID:30154462 | involved in, IGI with ftsK PMID:30154462
- dacB (peptidoglycan DD-endopeptidase DacB): acts upstream of or within, IGI with EcoCyc:G7458 PMID:16855223
- amiA (N-acetylmuramoyl-L-alanine amidase A): involved in, IBA
- zipA (cell division protein ZipA): involved in, NAS PMID:28419603; IEA
- htpG (chaperone protein HtpG): acts upstream of or within, IMP PMID:31160467
- zapD (cell division factor ZapD): acts upstream of or within, IGI with ftsZ PMID:22505682; IMP PMID:22505682 | involved in, IBA; IEA
- ftsX (cell division protein FtsX): involved in, NAS PMID:28419603
- ydaT (DNA binding transcriptional activator YdaT): acts upstream of or within, IMP PMID:29205229
- ftsK (cell division DNA translocase FtsK): involved in, NAS PMID:28419603; IGI with rlpA PMID:30154462
- ftsB (cell division protein FtsB): acts upstream of or within, IMP PMID:11972052 | involved in, NAS PMID:17693520; NAS PMID:22888013; NAS PMID:28419603; IBA; 1 more
- ftsP (cell division protein FtsP): acts upstream of or within, EXP PMID:17766410 | involved in, IEA
- dedA (DedA family protein DedA): involved in, IBA
- ftsN (cell division protein FtsN): involved in, NAS PMID:28419603; IEA
- rodZ (cytoskeleton protein RodZ): acts upstream of or within, IMP PMID:30742332
- zapB (cell division factor ZapB): involved in, IMP PMID:18394147; IEA
- cpoB (cell division coordinator CpoB): involved in, IEA
- ftsW (peptidoglycan glycosyltransferase FtsW): involved in, NAS PMID:28419603; IEA
- zapC (cell division protein ZapC): acts upstream of or within, EXP PMID:21216997 | involved in, IEA
- ftsA (cell division protein FtsA): involved in, NAS PMID:28419603; IEA
- mreB (dynamic cytoskeletal protein MreB): acts upstream of or within, IDA PMID:23756461; IMP PMID:23756461 | involved in, IBA
- yqjA (DedA family protein YqjA): acts upstream of or within, IGI with yghB PMID:18456815 | involved in, IBA
- yabI (DedA family protein YabI): acts upstream of or within, IGI with yghB, yqjA PMID:18456815 | involved in, IBA
- ftsQ (cell division protein FtsQ): acts upstream of or within, IMP PMID:6998961 | involved in, NAS PMID:17693520; NAS PMID:28419603; IBA; IEA
- ftsI (peptidoglycan DD-transpeptidase FtsI): involved in, NAS PMID:28419603; IEA

Complexes and other annotated entities (3):
- Divisome complex: involved in, NAS PMID:28419603
- FtsBL complex: involved in, NAS PMID:22888013
- FtsQBL complex: involved in, NAS PMID:17693520

Identifier: GO:0043093
Parent terms: is a cytokinesis; is a reproductive process in single-celled organism; part of asexual reproduction
